protein refolding (GO:0042026)
Homo sapiens, miEAA, GO Annotations indirect mature

microRNAs (512):
hsa-miR-148a-3p, hsa-miR-26b-5p, hsa-miR-7-2-3p, hsa-miR-302b-5p, hsa-miR-889-3p, hsa-miR-6511b-3p, hsa-miR-324-5p, hsa-miR-3714, hsa-miR-5003-3p, hsa-miR-93-5p, hsa-miR-375-3p, hsa-miR-520b-3p, hsa-miR-32-3p, hsa-miR-6801-3p, hsa-miR-3614-3p, hsa-miR-25-3p, hsa-miR-374b-5p, hsa-miR-302e, hsa-miR-6798-3p, hsa-miR-363-3p, hsa-miR-301b-3p, hsa-miR-146b-5p, hsa-miR-2053, hsa-miR-15b-5p, hsa-miR-3162-3p,
hsa-miR-548aq-3p, hsa-miR-6074, hsa-miR-130b-3p, hsa-miR-4680-3p, hsa-miR-670-3p, hsa-miR-450b-5p, hsa-miR-219a-1-3p, hsa-miR-5590-5p, hsa-miR-3202, hsa-miR-1244, hsa-miR-495-3p, hsa-miR-4796-3p, hsa-miR-183-5p, hsa-miR-519b-3p, hsa-miR-497-3p, hsa-miR-937-5p, hsa-miR-3622a-3p, hsa-miR-627-3p, hsa-miR-3613-3p, hsa-miR-3151-5p, hsa-miR-548k, hsa-miR-30a-3p, hsa-miR-19b-3p, hsa-miR-4533, hsa-miR-7-1-3p,
hsa-miR-503-5p, hsa-miR-4478, hsa-miR-548ar-3p, hsa-miR-130b-5p, hsa-miR-142-3p, hsa-miR-6822-5p, hsa-miR-4513, hsa-miR-940, hsa-miR-543, hsa-miR-33a-5p, hsa-miR-199a-3p, hsa-miR-6815-5p, hsa-miR-15a-5p, hsa-miR-548ah-5p, hsa-miR-571, hsa-miR-1908-5p, hsa-miR-3160-3p, hsa-miR-6742-5p, hsa-miR-1202, hsa-miR-4716-5p, hsa-miR-1250-3p, hsa-miR-3529-5p, hsa-miR-34c-5p, hsa-miR-302c-3p, hsa-miR-4271,
hsa-miR-448, hsa-miR-6755-3p, hsa-miR-4679, hsa-miR-3064-3p, hsa-miR-877-5p, hsa-let-7b-5p, hsa-miR-4667-3p, hsa-miR-200c-5p, hsa-miR-6847-5p, hsa-miR-4682, hsa-miR-6857-3p, hsa-miR-605-3p, hsa-miR-646, hsa-miR-625-3p, hsa-miR-6765-3p, hsa-miR-34a-5p, hsa-miR-222-3p, hsa-miR-1238-3p, hsa-miR-1276, hsa-miR-532-5p, hsa-miR-369-3p, hsa-miR-520e-3p, hsa-miR-548h-5p, hsa-miR-155-3p, hsa-miR-379-5p,
hsa-miR-1296-5p, hsa-miR-513c-3p, hsa-miR-377-5p, hsa-miR-548ar-5p, hsa-miR-590-3p, hsa-miR-4472, hsa-miR-4776-3p, hsa-miR-6792-3p, hsa-miR-652-3p, hsa-miR-361-5p, hsa-miR-6810-3p, hsa-miR-5006-5p, hsa-miR-141-5p, hsa-miR-4253, hsa-miR-760, hsa-miR-3198, hsa-miR-6832-5p, hsa-miR-802, hsa-miR-30e-5p, hsa-miR-302b-3p, hsa-miR-5697, hsa-miR-500b-5p, hsa-miR-561-5p, hsa-miR-584-5p, hsa-miR-31-3p,
hsa-miR-214-5p, hsa-miR-30d-3p, hsa-miR-4324, hsa-miR-548c-3p, hsa-miR-1180-5p, hsa-miR-6507-3p, hsa-miR-5681a, hsa-miR-3943, hsa-miR-6873-3p, hsa-miR-3121-3p, hsa-miR-4773, hsa-miR-559, hsa-miR-105-5p, hsa-miR-600, hsa-miR-6504-3p, hsa-miR-186-5p, hsa-miR-519a-3p, hsa-miR-6511a-3p, hsa-miR-1245b-5p, hsa-miR-4742-3p, hsa-miR-199a-5p, hsa-miR-3150b-3p, hsa-miR-519d-3p, hsa-miR-3145-5p, hsa-miR-22-3p,
hsa-miR-548ay-5p, hsa-miR-6780a-3p, hsa-miR-190a-3p, hsa-miR-548j-5p, hsa-miR-6891-3p, hsa-miR-410-3p, hsa-miR-6788-3p, hsa-miR-548y, hsa-miR-7162-3p, hsa-miR-6864-3p, hsa-miR-101-3p, hsa-miR-4524a-5p, hsa-miR-6849-3p, hsa-miR-580-3p, hsa-miR-587, hsa-miR-181a-5p, hsa-miR-18a-3p, hsa-miR-6077, hsa-miR-324-3p, hsa-miR-6079, hsa-miR-374a-3p, hsa-miR-193b-3p, hsa-miR-338-3p, hsa-miR-32-5p, hsa-miR-107,
hsa-miR-384, hsa-miR-501-5p, hsa-miR-328-3p, hsa-miR-5589-3p, hsa-miR-3136-5p, hsa-miR-548a-3p, hsa-miR-6832-3p, hsa-miR-412-3p, hsa-miR-3916, hsa-miR-541-5p, hsa-miR-579-3p, hsa-miR-4436b-5p, hsa-miR-365a-3p, hsa-miR-4732-5p, hsa-miR-192-3p, hsa-miR-548ac, hsa-miR-544b, hsa-miR-520a-3p, hsa-miR-524-5p, hsa-miR-6756-3p, hsa-miR-1283, hsa-miR-570-3p, hsa-miR-6761-5p, hsa-miR-4447, hsa-miR-6887-3p,
hsa-miR-100-3p, hsa-miR-6859-5p, hsa-miR-597-5p, hsa-miR-339-5p, hsa-miR-877-3p, hsa-miR-4662b, hsa-miR-6811-3p, hsa-miR-146a-5p, hsa-miR-326, hsa-miR-1297, hsa-miR-548aj-3p, hsa-miR-6855-3p, hsa-miR-548a-5p, hsa-miR-921, hsa-miR-30e-3p, hsa-miR-144-3p, hsa-miR-595, hsa-miR-6868-3p, hsa-miR-656-3p, hsa-miR-520d-3p, hsa-miR-5089-3p, hsa-miR-6516-5p, hsa-miR-8081, hsa-miR-548am-3p, hsa-miR-550a-3p,
hsa-miR-381-3p, hsa-miR-301a-3p, hsa-miR-548bb-5p, hsa-miR-4743-5p, hsa-miR-6837-3p, hsa-miR-433-3p, hsa-miR-5692b, hsa-miR-1914-5p, hsa-miR-582-5p, hsa-miR-4725-3p, hsa-miR-302d-5p, hsa-miR-30a-5p, hsa-miR-16-5p, hsa-miR-545-3p, hsa-miR-425-5p, hsa-miR-1247-3p, hsa-miR-103a-3p, hsa-miR-5690, hsa-miR-2355-5p, hsa-miR-548av-5p, hsa-miR-548o-5p, hsa-miR-1178-3p, hsa-miR-6838-5p, hsa-miR-3174, hsa-miR-8054,
hsa-miR-526b-3p, hsa-miR-3945, hsa-miR-4724-5p, hsa-miR-548d-5p, hsa-miR-137-3p, hsa-miR-668-3p, hsa-miR-296-3p, hsa-miR-449a, hsa-miR-218-5p, hsa-miR-4650-3p, hsa-miR-451b, hsa-miR-425-3p, hsa-miR-3127-3p, hsa-miR-3609, hsa-miR-5581-3p, hsa-miR-6771-3p, hsa-miR-371a-5p, hsa-miR-3672, hsa-miR-4272, hsa-miR-548j-3p, hsa-miR-3924, hsa-miR-1277-5p, hsa-miR-4489, hsa-miR-548l, hsa-miR-6086,
hsa-miR-4451, hsa-miR-7114-3p, hsa-miR-4753-3p, hsa-miR-331-3p, hsa-miR-4517, hsa-miR-106b-5p, hsa-miR-548ap-5p, hsa-miR-548e-3p, hsa-miR-340-5p, hsa-miR-197-3p, hsa-miR-5696, hsa-miR-374a-5p, hsa-miR-758-3p, hsa-miR-185-5p, hsa-miR-1910-5p, hsa-miR-6865-5p, hsa-miR-6862-5p, hsa-miR-876-5p, hsa-miR-320a-3p, hsa-miR-548ae-5p, hsa-miR-6750-5p, hsa-miR-4307, hsa-miR-548p, hsa-miR-4496, hsa-miR-221-3p,
hsa-miR-20b-5p, hsa-miR-4262, hsa-miR-6833-3p, hsa-miR-1295b-3p, hsa-miR-3611, hsa-miR-335-3p, hsa-miR-4691-5p, hsa-miR-548ab, hsa-miR-5011-5p, hsa-miR-6516-3p, hsa-miR-10b-5p, hsa-miR-378a-3p, hsa-miR-548x-3p, hsa-miR-615-3p, hsa-miR-548bb-3p, hsa-miR-148b-3p, hsa-miR-383-3p, hsa-miR-4255, hsa-miR-548au-3p, hsa-miR-455-3p, hsa-miR-4633-5p, hsa-miR-527, hsa-miR-24-3p, hsa-miR-548ad-5p, hsa-miR-518a-5p,
hsa-miR-491-5p, hsa-miR-205-5p, hsa-miR-181b-5p, hsa-miR-744-5p, hsa-miR-20a-5p, hsa-miR-4261, hsa-miR-152-3p, hsa-miR-5583-3p, hsa-miR-5582-3p, hsa-miR-548h-3p, hsa-miR-3142, hsa-miR-6499-3p, hsa-miR-520d-5p, hsa-miR-519c-3p, hsa-miR-454-3p, hsa-miR-23a-3p, hsa-miR-6783-5p, hsa-miR-2115-3p, hsa-miR-4482-5p, hsa-miR-1827, hsa-miR-484, hsa-miR-607, hsa-miR-338-5p, hsa-miR-498-5p, hsa-miR-378a-5p,
hsa-miR-513a-3p, hsa-miR-3622b-3p, hsa-miR-4426, hsa-miR-195-5p, hsa-miR-548f-3p, hsa-miR-6758-3p, hsa-miR-106a-3p, hsa-miR-4282, hsa-miR-151b, hsa-miR-421, hsa-miR-5688, hsa-miR-362-5p, hsa-miR-941, hsa-miR-372-3p, hsa-miR-3925-5p, hsa-miR-181d-5p, hsa-miR-4257, hsa-miR-3130-5p, hsa-miR-6826-3p, hsa-miR-1292-5p, hsa-miR-33a-3p, hsa-miR-3972, hsa-miR-577, hsa-miR-219a-2-3p, hsa-miR-548b-5p,
hsa-miR-6865-3p, hsa-miR-505-3p, hsa-miR-548am-5p, hsa-miR-6749-3p, hsa-miR-6509-5p, hsa-miR-2467-3p, hsa-miR-548au-5p, hsa-miR-204-5p, hsa-miR-132-3p, hsa-miR-496, hsa-miR-3606-3p, hsa-miR-548aq-5p, hsa-miR-4524b-5p, hsa-miR-3163, hsa-miR-1278, hsa-miR-1910-3p, hsa-miR-3692-3p, hsa-miR-370-5p, hsa-miR-664b-3p, hsa-miR-6835-3p, hsa-miR-6845-3p, hsa-miR-424-5p, hsa-miR-4647, hsa-miR-134-5p, hsa-miR-3666,
hsa-miR-4465, hsa-miR-5579-5p, hsa-miR-3167, hsa-miR-4283, hsa-miR-508-5p, hsa-miR-409-3p, hsa-miR-1-3p, hsa-miR-4703-3p, hsa-miR-6514-3p, hsa-miR-6881-3p, hsa-miR-548az-3p, hsa-miR-548w, hsa-miR-302d-3p, hsa-miR-3133, hsa-miR-548aw, hsa-miR-4495, hsa-miR-30d-5p, hsa-miR-223-5p, hsa-miR-651-3p, hsa-miR-100-5p, hsa-miR-6794-3p, hsa-miR-3667-3p, hsa-miR-4424, hsa-miR-185-3p, hsa-miR-548z,
hsa-miR-106a-5p, hsa-miR-125b-5p, hsa-miR-142-5p, hsa-miR-302a-3p, hsa-miR-5003-5p, hsa-miR-4295, hsa-miR-4477b, hsa-miR-548c-5p, hsa-miR-6830-5p, hsa-miR-4729, hsa-miR-548ae-3p, hsa-miR-92a-3p, hsa-miR-519d-5p, hsa-miR-449b-5p, hsa-miR-6734-3p, hsa-miR-139-5p, hsa-miR-664a-3p, hsa-miR-6072, hsa-miR-214-3p, hsa-miR-130a-3p, hsa-miR-6817-3p, hsa-miR-6509-3p, hsa-miR-4317, hsa-miR-151a-5p, hsa-miR-7110-3p,
hsa-miR-3612, hsa-miR-3929, hsa-miR-1323, hsa-miR-627-5p, hsa-miR-423-3p, hsa-miR-6735-3p, hsa-miR-3118, hsa-miR-330-5p, hsa-miR-1306-3p, hsa-miR-1226-3p, hsa-miR-6780b-5p, hsa-miR-365b-3p, hsa-miR-335-5p, hsa-miR-30c-5p, hsa-miR-8088, hsa-miR-548i, hsa-miR-499b-5p, hsa-miR-548d-3p, hsa-miR-1257, hsa-miR-17-5p, hsa-miR-92b-3p, hsa-miR-4784, hsa-miR-505-5p, hsa-miR-373-3p, hsa-miR-548as-3p,
hsa-miR-192-5p, hsa-miR-6513-3p, hsa-miR-5692c, hsa-miR-224-5p, hsa-miR-7977, hsa-miR-367-3p, hsa-miR-3125, hsa-miR-4768-5p, hsa-miR-5680, hsa-miR-548ah-3p, hsa-miR-520c-3p, hsa-miR-212-3p, hsa-miR-7853-5p, hsa-miR-548ak, hsa-miR-548as-5p, hsa-miR-4709-5p, hsa-miR-5588-3p, hsa-miR-26a-5p, hsa-miR-149-5p, hsa-miR-4477a, hsa-miR-181c-5p, hsa-miR-3671, hsa-miR-215-5p, hsa-miR-4677-3p, hsa-miR-497-5p,
hsa-miR-4309, hsa-miR-6073, hsa-miR-7111-3p, hsa-miR-10a-5p, hsa-miR-4439, hsa-miR-6083, hsa-miR-873-3p, hsa-miR-650, hsa-miR-5590-3p, hsa-miR-93-3p, hsa-miR-6511a-5p, hsa-miR-3674
